Organism: Xenopus tropicalis
Source: Gene Ontology annotations
Aspect: molecular function
Evidence codes: IBA biological aspect of ancestor

Genes annotated directly (1):
- jmjd6 (jumonji domain containing 6): enables, IBA

GO term: P-TEFb complex binding
Binding to a P-TEFb complex.
Identifier: GO:0106140
Parent terms: is a protein-containing complex binding
